# Primary hyperoxaluria, type I

Organism: Homo sapiens
Source: Enrichr library DisGeNET
Set type: genes associated with a disease
Resource: https://www.disgenet.org

Genes (15):
- AGT (angiotensinogen)
- AGXT (alanine--glyoxylate aminotransferase)
- DAO (D-amino acid oxidase)
- GRHPR (glyoxylate and hydroxypyruvate reductase)
- HAO1 (hydroxyacid oxidase 1)
- HAO2 (hydroxyacid oxidase 2)
- OR10A4 (olfactory receptor family 10 subfamily A member 4)
- PAEP (progestagen associated endometrial protein)
- PDXP (pyridoxal phosphatase)
- PLP1 (proteolipid protein 1)
- PRDX5 (peroxiredoxin 5)
- PTHLH (parathyroid hormone like hormone)
- SOSTDC1 (sclerostin domain containing 1)
- SP100 (SP100 nuclear body protein)
- SUMO1 (small ubiquitin like modifier 1)
